Cell type: Macrophage-like cell, Aorta
Species: Homo sapiens
Database: CellMarker 2.0
Papers: LncRNA HSPA7 in human atherosclerotic plaques sponges miR-223 and promotes the proinflammatory vascular smooth muscle cell transition. Experimental & molecular medicine 2021 (PMID 34857901)
Tissue: Aorta
Condition: normal

Marker genes (1):
- CD68 (CD68 molecule): experiment (PMID 34857901)
